lysine-acetylated histone binding (GO:0070577)
Rattus norvegicus, miEAA, GO Annotations indirect mature

microRNAs (1):
rno-miR-9a-5p
